Organism: Homo sapiens
Source: ChEA3 tissue library, skin
Content: genes co-expressed with the factor in samples of this tissue

Co-expressed genes (300):
ZBTB7B, AHNAK2, RXRA, GRAMD4, ITPR3, KHNYN, NHSL3, RALGDS, ADAM15, SACK1G, NOTCH1, PKP1, CEP170B, ALS2CL, MKNK2, ARHGAP27, MYO18A, COL17A1, GRK2, TSNARE1, WASF2, SBF1, NBEAL2, IFFO2, DEF6,
CA12, SACK1H, TRIM29, MINK1, ARHGEF4, PITPNM3, CELSR1, CUL9, HIP1R, PLCH2, NECTIN1, FAT2, MTMR3, CDC42BPG, CNOT12, STIM1, CELSR2, JUP, ARHGEF5, SDC1, SPTBN2, PPL, COL7A1, MARK2, PLEC,
EVPL, TBC1D14, KREMEN1, ESYT2, PKP3, LAMA5, SACK1F, SUN1, NOTCH3, HR, PRRC2B, PLEKHG3, PER1, SEMA3F, KDM5C, HLA-E, ETS2, H6PD, LAD1, CLSTN1, CEBPA, BICD2, DGCR2, AC093162.5, DAB2IP,
LTB4R2, DNAJB2, SUN2, TMEM54, PPP1R13L, BAIAP2, TEF, RAPGEFL1, STAT6, WDTC1, PTK2B, PLA2G4F, CASZ1, TXNIP, SEMA4A, DUSP22, ESRP2, MFSD2A, SMURF1, ARHGEF34P, JAG2, PIK3IP1, DNAJC5, DOCK6, PAK6,
PTPRF, MROH1, SCRIB, TOLLIP, MBD1, N4BP1, EFNB1, EPN2, TNFSF13, RETSAT, ARAP1, HTT, ARHGEF10L, TSKU, TMEM63B, MAPKBP1, ATRN, OPLAH, PLEKHG5, TOM1L2, NLRP1, KCTD15, PLXNB1, MAP3K6, MEF2D,
CDC42BPB, LIMK2, ZDHHC5, MYC, EHBP1L1, VPS13D, DUOX1, GAK, MICALL1, BCR, EPHB6, NUMA1, JUNB, ANO9, MAPK13, NOD2, IQSEC1, FURIN, ARHGEF37, TNS4, RBL2, NDRG1, KIAA1671, CRY2, KMT2D,
OGDH, CTDSPL, LEMD2, TRIM47, PLXNA2, EEIG1, RARG, MICAL2, SPINT1, CAPN1, BRD1, ACAP3, PKD1, DIP2B, RASSF5, EPS8L2, SREBF2, SH3GLB2, TNK2, ZSWIM8, CDH1, VPS37C, INAVA, FCGBP, IL4R,
AHNAK, PPP6R2, CRYBG1, GJB3, NAPRT, CH507-42P11.8, NCK2, TMC6, MTSS1, ALDH3A2, TTC7A, KDM1B, ZNF185, VPS51, GM2A, KIF13B, FGFR3, CTNND1, IGSF3, EPHB3, SLC22A23, ABCA7, PLXNB2, PLEKHM1, RGL2,
DUSP7, ITGB4, ST14, TRIM25, SPINT2, ARHGEF1, SPTAN1, TPPP, PHRF1, WNK1, RAB40C, B4GALNT3, RAPGEF1, ZNF710, ABHD17A, SSH3, PTPN23, TMBIM1, DDR1, PLD2, IL17RC, FRMD4B, MLLT6, TACC2, LY6D,
TCF20, THBD, NFE2L1, SBNO2, CBLC, CYFIP1, SH3TC1, C2CD4D, RNH1, ELMO3, GULOP, FOXN1, PTPN6, NEURL1B, RP11-47G11.2, RTN4RL1, CRYBG2, TNRC18, C22orf23, PWWP2B, PTPN3, IL17RE, PPTC7, NOP53, CTDSP2,
ZBTB22, TRAPPC10, BHLHE40, IGF2R, DVL1, CBX7, MFN2, ZNF316, LDB1, CALML5, RNPEPL1, SKI, IL34, CAMSAP3, KIFC2, LTBP4, NYNRIN, GPRIN2, RAPGEF3, EVPLL, ATXN1L, IL36R, MAN2B1, ITPRIP, ARHGAP30,
TRAK1, ACVR1B, ERAP1, ALOX5, EFNA3, SNX33, LGALS7B, ESRRA, WRNIP1, FAM193B, PLEKHN1, ATP2C2, DNM2, PKD1P1, ZFYVE9, SEMA4B, VIPR1, ADGRG1, GNA15, CST3, FKBP5, SEC16A, ZZEF1, RP11-5A19.5, MST1R

Transcription factor: KLF13 (KLF transcription factor 13)
